Relations of Homo sapiens CHPF2 in curated interaction databases, through Pathway Commons

CHPF2 interacts with ALPP (BioGRID) [PMID 33961781]; ATP1B3 (BioGRID) [PMID 33961781]; B3GNT3 (BioGRID) [PMID 33961781]; BRPF3 (BioGRID) [PMID 31753913]; BTNL2 (BioGRID) [PMID 33961781]; C1QB (BioGRID) [PMID 33961781]; C1orf54 (BioGRID) [PMID 33961781]; CCL3 (BioGRID) [PMID 33961781]; CHSY3 (BioGRID) [PMID 33961781]; CLEC12B (BioGRID) [PMID 33961781]; CRISP2 (BioGRID) [PMID 33961781]; DNASE1L1 (BioGRID) [PMID 33961781]; DPEP2 (IntAct/BioGRID) [PMID 26186194, 28514442, 33961781]; DPP4 (BioGRID) [PMID 34709727]; ECEL1 (BioGRID) [PMID 33961781]; EGFR (BioGRID) [PMID 35384245]; EPHA7 (BioGRID) [PMID 33961781]; FBXO6 (BioGRID) [PMID 22268729, 32409323]; FCN3 (BioGRID) [PMID 33961781]; FEN1 (IntAct/BioGRID) [PMID 26496610]; FIBIN (BioGRID) [PMID 33961781]; FMOD (BioGRID) [PMID 33961781]; FSTL4 (BioGRID) [PMID 33961781]; GAA (BioGRID) [PMID 33961781]; GGH (BioGRID) [PMID 33961781].
CHPF2 interacts with GOLT1B (IntAct/BioGRID) [PMID 26496610]; GPIHBP1 (BioGRID) [PMID 33961781]; IDS (BioGRID) [PMID 33961781]; IL12RB1 (BioGRID) [PMID 33961781]; IL5RA (BioGRID) [PMID 33961781]; ISLR (BioGRID) [PMID 33961781]; LCN6 (BioGRID) [PMID 33961781]; LLCFC1 (BioGRID) [PMID 33961781]; LMBR1L (BioGRID) [PMID 31073040]; LY6H (BioGRID) [PMID 33961781]; LYZL1 (BioGRID) [PMID 33961781]; LYZL6 (BioGRID) [PMID 33961781]; MARCHF2 (BioGRID) [PMID 32614325]; MARCHF3 (BioGRID) [PMID 32614325]; MFAP4 (BioGRID) [PMID 33961781]; MPPE1 (BioGRID) [PMID 33961781]; MSTN (BioGRID) [PMID 33961781]; NAAA (BioGRID) [PMID 33961781]; P3H1 (BioGRID) [PMID 33961781]; PDGFRA (BioGRID) [PMID 33961781]; PI15 (BioGRID) [PMID 33961781]; PLD3 (BioGRID) [PMID 35007762]; PLD4 (BioGRID) [PMID 35007762]; PLD6 (BioGRID) [PMID 35007762]; POMK (IntAct/BioGRID) [PMID 32707033].
CHPF2 interacts with PRG2 (BioGRID) [PMID 33961781]; PTCH1 (BioGRID) [PMID 33961781]; SCGB2A2 (IntAct/BioGRID) [PMID 28514442, 33961781]; SDF2L1 (BioGRID) [PMID 33961781]; SFTPC (BioGRID) [PMID 33961781]; TGOLN2 (BioGRID) [PMID 35696571]; TMEM106A (BioGRID) [PMID 33961781]; TMEM25 (BioGRID) [PMID 33961781]; TMPRSS11B (BioGRID) [PMID 34709727]; TMPRSS2 (BioGRID) [PMID 34709727]; TMPRSS4 (BioGRID) [PMID 34709727]; TRGV3 (BioGRID) [PMID 33961781]; VIRMA (BioGRID) [PMID 29507755].